# spinocerebellar ataxia 31

Organism: Rattus norvegicus
Source: Alliance of Genome Resources disease annotations
Evidence codes: IEA electronic annotation

An autosomal dominant cerebellar ataxia that is characterized by late-onset ataxia, dysarthria and horizontal nystagmus, has material basis in repeat expansion mutation in the BEAN1 gene.

Associated genes (2):
- Bean1 (brain expressed, associated with NEDD4, 1): implicated via orthology, IEA based on BEAN1 (Hsa)
- Tardbp (TAR DNA binding protein): implicated via orthology, IEA based on TARDBP (Hsa), TBPH (Dme)

Identifier: DOID:0050980
Synonyms: SCA31; spinocerebellar ataxia, 16q22-linked; spinocerebellar ataxia type 31
Parent terms: is a autosomal dominant cerebellar ataxia
